Organism: Homo sapiens
Source: Harmonizome dataset PFOCR Pathway Figure Associations 2023
Set type: pathway

Genes (9):
- TH (tyrosine hydroxylase)
- PTS (6-pyruvoyltetrahydropterin synthase)
- PAH (phenylalanine hydroxylase)
- QDPR (quinoid dihydropteridine reductase)
- SPR (sepiapterin reductase)
- GCH1 (GTP cyclohydrolase 1)
- GCHFR (GTP cyclohydrolase I feedback regulator)
- CIT (citron rho-interacting serine/threonine kinase)
- PCBD1 (pterin-4 alpha-carbinolamine dehydratase 1)

Set: PMC2784255__F1
Examination of Tetrahydrobiopterin Pathway Genes in Autism (Pathway Figure Optical Character Recognition, )
Study: PMC2784255
Link: https://pfocr.wikipathways.org/figures/PMC2784255__F1.html
